Disease: Duane retraction syndrome
Species: Rattus norvegicus
Database: Rat Genome Database disease ontology annotations
Description: A strabismus characterized by a failure of cranial nerve VI (the abducens nerve) to develop normally, resulting in restriction or absence of abduction, adduction, or both, and narrowing of the palpebral fissure and retraction of the globe on attempted adduction.
Identifier: DOID:12557
Synonyms: acrorenoocular syndrome; acrorenoocular syndromes; co-contractive retraction syndrome; co-contractive retraction syndromes; DRS; Duane's syndrome
Parent terms: is a syndrome; is a strabismus; is a Hereditary Eye Diseases
Child terms with annotated genes: Duane retraction syndrome 2 (2); Duane retraction syndrome 3 (1); blepharophimosis, ptosis, and epicanthus inversus syndrome (1)
Evidence codes: ISO sequence orthology; ISS sequence or structural similarity

Genes annotated directly (15):
- Actr1b (actin related protein 1B): ISO from ClinVar PMID:25741868
- Chn1 (chimerin 1): ISO from CTD; ISS from MouseDO
- Col7a1 (collagen type VII alpha 1 chain): ISO from ClinVar PMID:11167698
- Cux1 (cut-like homeobox 1): ISO from ClinVar PMID:25741868
- Dync1h1 (dynein cytoplasmic 1 heavy chain 1): ISO from ClinVar PMID:28492532
- Eif2s3 (eukaryotic translation initiation factor 2 subunit gamma): ISO from ClinVar PMID:25741868
- Ep300 (EP300 lysine acetyltransferase): ISO from ClinVar
- Fer (FER tyrosine kinase): ISO from ClinVar PMID:25741868
- Foxl2 (forkhead box L2): ISO from ClinVar PMID:25741868
- Gnas (GNAS complex locus): ISO from ClinVar PMID:25741868
- Kif5c (kinesin family member 5C): ISO from ClinVar PMID:25741868
- Mafb (MAF bZIP transcription factor B): ISO from CTD; ISS from MouseDO
- Rit1 (Ras-like without CAAX 1): ISO from ClinVar PMID:23791108
- Sall4 (spalt-like transcription factor 4): ISO PMID:12393809; ISO PMID:12395297; ISO from CTD PMID:16402211; 5 more
- Tuba8 (tubulin, alpha 8): ISO from ClinVar PMID:25741868
